Organism: Schizosaccharomyces pombe
Source: PomBase single-locus phenotype annotations (part 2 of 2)

Genes whose perturbation gives this phenotype, continued:
- ogm1: ogm1delta (deletion, cell growth assay) PMID:37787768
- ogm4 (ER membrane O-mannosyltransferase Ogm4): ogm4delta (deletion, cell growth assay) PMID:37787768
- omh6: omh6delta (deletion, cell growth assay) PMID:37787768
- pabp: pabpdelta (deletion, cell growth assay) PMID:37787768
- pan2 (poly(A)-specific ribonuclease complex subunit Pan2): pan2delta (deletion, cell growth assay) PMID:37787768
- par1: par1delta (deletion, cell growth assay) PMID:34984977
- pdt1 (Nramp family Mn(2+) transporter): pdt1delta (deletion, cell growth assay) PMID:37787768
- pef1: pef1delta (deletion, cell growth assay) PMID:37787768
- pek1: pek1delta (deletion, cell growth assay) PMID:34984977; pek1delta (deletion, cell growth assay) PMID:37787768
- pep3: pep3delta (deletion, cell growth assay) PMID:37787768
- pet1: pet1delta (deletion, cell growth assay) PMID:37787768
- pet3: pet3delta (deletion, cell growth assay) PMID:37787768
- pex19: pex19delta (deletion, cell growth assay) PMID:37787768
- pgl1: pgl1delta (deletion, cell growth assay) PMID:37787768
- pha2: pha2delta (deletion, cell growth assay) PMID:37787768
- php3: php3delta (deletion, cell growth assay) PMID:37787768
- php5 (CCAAT-binding factor complex histone fold subunit Php5): php5delta (deletion, cell growth assay) PMID:34984977; php5delta (deletion, cell growth assay) PMID:37787768
- pik3: pik3delta (deletion, cell growth assay) PMID:37787768
- pit1: pit1delta (deletion, cell growth assay) PMID:37787768
- pka1: pka1delta (deletion, cell growth assay) PMID:34984977
- plb1: plb1delta (deletion, cell viability assay) PMID:34984977
- plc1: plc1delta (deletion, cell growth assay) PMID:37787768
- pma2 (P3-type proton ATPase Pma2): pma2delta (deletion, cell growth assay) PMID:37787768
- pmk1: pmk1delta (deletion, cell growth assay) PMID:37787768
- pmr1 (P-type calcium transport ATPase Pmr1): pmr1delta (deletion, cell growth assay) PMID:37787768
- pmt3: pmt3delta (deletion, cell growth assay) PMID:37787768
- png1: png1delta (deletion, cell growth assay) PMID:37787768
- pof3: pof3delta (deletion, cell growth assay) PMID:37787768
- pom1: pom1delta (deletion, cell growth assay) PMID:37787768
- pos5: pos5delta (deletion, cell growth assay) PMID:37787768
- ppa2: ppa2delta (deletion, cell growth assay) PMID:37787768
- ppi1: ppi1delta (deletion, cell growth assay) PMID:34984977
- ppr10 (protein Ppr10): ppr10delta (deletion, cell growth assay) PMID:37787768
- ppr3: ppr3delta (deletion, cell growth assay) PMID:37787768
- ppr4: ppr4delta (deletion, cell growth assay) PMID:34984977
- ppr7: ppr7delta (deletion, cell growth assay) PMID:37787768
- pre6: pre6delta (deletion, cell growth assay) PMID:37787768
- pre9: pre9delta (deletion, cell growth assay) PMID:37787768
- prf1: prf1delta (deletion, cell growth assay) PMID:37787768
- pro2: pro2delta (deletion, cell growth assay) PMID:37787768
- prt1: prt1delta (deletion, cell growth assay) PMID:37787768
- prz1: prz1delta (deletion, cell growth assay) PMID:37787768
- psg2: psg2delta (deletion, cell growth assay) PMID:37787768
- psl1: psl1delta (deletion, cell growth assay) PMID:37787768
- ptc1: ptc1delta (deletion, cell growth assay) PMID:37787768
- ptc2: ptc2delta (deletion, cell growth assay) PMID:37787768
- pth2: pth2delta (deletion, cell growth assay) PMID:37787768
- ptp4: ptp4delta (deletion, cell growth assay) PMID:37787768
- pub1: pub1delta (deletion, cell growth assay) PMID:37787768
- puf1: puf1delta (deletion, cell growth assay) PMID:37787768
- puf4: puf4delta (deletion, cell growth assay) PMID:37787768
- pus7: pus7delta (deletion, cell growth assay) PMID:37787768
- pvg2: pvg2delta (deletion, cell growth assay) PMID:37787768
- pxl1: pxl1delta (deletion, cell growth assay) PMID:37787768
- qcr2: qcr2delta (deletion, cell growth assay) PMID:37787768
- qcr8 (ubiquinol--cytochrome-c reductase subunit Qcr8): qcr8delta (deletion, cell growth assay) PMID:37787768
- qcr9: qcr9delta (deletion, cell growth assay) PMID:37787768
- rad16: rad16delta (deletion, cell growth assay) PMID:37787768
- rad26: rad26delta (deletion, cell growth assay) PMID:37787768
- rad31: rad31delta (deletion, cell growth assay) PMID:37787768
- rad52: rad52delta (deletion, cell growth assay) PMID:37787768
- rad55 (DNA recombination mediator, RecA family ATPase Rad55/Rhp55): rad55delta (deletion, cell growth assay) PMID:37787768
- raf1: raf1delta (deletion, cell growth assay) PMID:37787768
- rav1: rav1delta (deletion, cell growth assay) PMID:37787768
- rbd2: rbd2delta (deletion, cell growth assay) PMID:37787768
- rcf2: rcf2delta (deletion, cell growth assay) PMID:37787768
- reb1: reb1delta (deletion, cell growth assay) PMID:34984977
- rep2: rep2delta (deletion, cell growth assay) PMID:37787768
- res2: res2delta (deletion, cell growth assay) PMID:37787768
- rex1: rex1delta (deletion, cell growth assay) PMID:37787768
- rga4 (Rho-type GTPase-activating protein Rga4): rga4delta (deletion, cell growth assay) PMID:37787768
- rga7: rga7delta (deletion, cell growth assay) PMID:37787768
- rgp1: rgp1delta (deletion, cell growth assay) PMID:37787768
- rhp14: rhp14delta (deletion, cell growth assay) PMID:37787768
- rhp23: rhp23delta (deletion, cell growth assay) PMID:37787768
- rhp6: rhp6delta (deletion, cell growth assay) PMID:37787768
- ric1: ric1delta (deletion, cell growth assay) PMID:37787768
- rik1: rik1delta (deletion, cell growth assay) PMID:37787768
- rlc1: rlc1delta (deletion, cell growth assay) PMID:37787768
- rod1: rod1delta (deletion, cell growth assay) PMID:37787768
- rok1: rok1delta (deletion, cell growth assay) PMID:37787768
- rpl15: rpl15delta (deletion, cell growth assay) PMID:37787768
- rpl1601: rpl1601delta (deletion, cell growth assay) PMID:37787768
- rpl1902: rpl1902delta (deletion, cell growth assay) PMID:37787768
- rpl2702: rpl2702delta (deletion, cell growth assay) PMID:37787768
- rpl2802: rpl2802delta (deletion, cell growth assay) PMID:37787768
- rpl3202: rpl3202delta (deletion, cell growth assay) PMID:34984977; rpl3202delta (deletion, cell growth assay) PMID:37787768
- rpl3601: rpl3601delta (deletion, cell growth assay) PMID:37787768
- rpl3602: rpl3602delta (deletion, cell growth assay) PMID:37787768
- rpl3702: rpl3702delta (deletion, cell growth assay) PMID:37787768
- rpl4301: rpl4301delta (deletion, cell growth assay) PMID:37787768
- rpl502: rpl502delta (deletion, cell growth assay) PMID:37787768
- rpl901: rpl901delta (deletion, cell growth assay) PMID:37787768
- rpm1: rpm1delta (deletion, cell growth assay) PMID:37787768
- rpn10: rpn10delta (deletion, cell growth assay) PMID:37787768
- rpp101 (ribosomal protein P1): rpp101delta (deletion, cell growth assay) PMID:37787768
- rpp103: rpp103delta (deletion, cell growth assay) PMID:37787768
- rps002: rps002delta (deletion, cell growth assay) PMID:37787768
- rps1002: rps1002delta (deletion, cell growth assay) PMID:37787768
- rps1502: rps1502delta (deletion, cell growth assay) PMID:37787768
- rps2201: rps2201delta (deletion, cell growth assay) PMID:37787768
- rps2402: rps2402delta (deletion, cell growth assay) PMID:34984977
- rps3001 (40S ribosomal protein eS30): rps3001delta (deletion, cell growth assay) PMID:37787768
- rps3002: rps3002delta (deletion, cell growth assay) PMID:37787768
- rps801: rps801delta (deletion, cell growth assay) PMID:37787768
- rqh1: rqh1delta (deletion, cell growth assay) PMID:37787768
- rrp17: rrp17delta (deletion, cell growth assay) PMID:37787768
- rsa1: rsa1delta (deletion, cell growth assay) PMID:37787768
- rsv2: rsv2delta (deletion, cell growth assay) PMID:37787768
- rud3: rud3delta (deletion, cell growth assay) PMID:37787768
- rxt2: rxt2delta (deletion, cell growth assay) PMID:37787768
- ryh1: ryh1delta (deletion, cell growth assay) PMID:37787768
- saf4: saf4delta (deletion, cell growth assay) PMID:37787768
- saf5: saf5delta (deletion, cell growth assay) PMID:37787768
- sal3: sal3delta (deletion, cell growth assay) PMID:37787768
- san1: san1delta (deletion, cell growth assay) PMID:37787768
- sbh1: sbh1delta (deletion, cell growth assay) PMID:37787768
- scd2: scd2delta (deletion, cell growth assay) PMID:37787768
- sck2: sck2delta (deletion, cell growth assay) PMID:34984977; sck2delta (deletion, cell growth assay) PMID:37787768
- sdo1: sdo1delta (deletion, cell growth assay) PMID:37787768
- sec65: sec65delta (deletion, cell growth assay) PMID:37787768
- sec67: sec67delta (deletion, cell growth assay) PMID:37787768
- sep1: sep1delta (deletion, cell growth assay) PMID:37787768
- set1: set1delta (deletion, cell growth assay) PMID:37787768
- sft1: sft1delta (deletion, cell growth assay) PMID:37787768
- sgf73: sgf73delta (deletion, cell growth assay) PMID:37787768
- sgp1: sgp1delta (deletion, cell growth assay) PMID:37787768
- shm1: shm1delta (deletion, cell growth assay) PMID:37787768
- sif3: sif3delta (deletion, cell growth assay) PMID:37787768
- sip1: sip1delta (deletion, cell growth assay) PMID:37787768
- sno1: sno1delta (deletion, cell growth assay) PMID:37787768
- sod1: sod1delta (deletion, cell growth assay) PMID:39761853
- spc1: spc1delta (deletion, cell growth assay) PMID:37787768
- spc2: spc2delta (deletion, cell growth assay) PMID:37787768
- spe2: spe2delta (deletion, cell growth assay) PMID:37787768
- spn4: spn4delta (deletion, cell growth assay) PMID:37787768
- SPOM_SPAC1039.08: soa1delta (deletion, cell growth assay) PMID:37787768
- SPOM_SPAC14C4.04: SPAC14C4.04delta (deletion, cell growth assay) PMID:37787768
- SPOM_SPAC186.07C: SPAC186.07cdelta (deletion, cell growth assay) PMID:37787768
- SPOM_SPAC1B3.20: SPAC1B3.20delta (deletion, cell growth assay) PMID:37787768
- SPOM_SPAC1F12.10C: SPAC1F12.10cdelta (deletion, cell growth assay) PMID:37787768
- SPOM_SPAC227.17C: rea1delta (deletion, cell growth assay) PMID:34984977; rea1delta (deletion, cell growth assay) PMID:37787768
- SPOM_SPAC23C4.09C: SPAC23C4.09cdelta (deletion, cell growth assay) PMID:37787768
- SPOM_SPAC25A8.03C (uncharacterized protein): SPAC25A8.03cdelta (deletion, cell growth assay) PMID:34984977
- SPOM_SPAC27E2.01: SPAC27E2.01delta (deletion, cell growth assay) PMID:37787768
- SPOM_SPAC27E2.03C (Obg-like ATPase): ola1delta (deletion, cell growth assay) PMID:37787768
- SPOM_SPAC27E2.11C: SPAC27E2.11cdelta (deletion, cell growth assay) PMID:37787768
- SPOM_SPAC29B12.13: SPAC29B12.13delta (deletion, cell growth assay) PMID:37787768
- SPOM_SPAC56E4.03: SPAC56E4.03delta (deletion, cell growth assay) PMID:37787768
- SPOM_SPAC7D4.13C: SPAC7D4.13cdelta (deletion, cell growth assay) PMID:37787768
- SPOM_SPBC15C4.06C: rnf181delta (deletion, cell growth assay) PMID:37787768
- SPOM_SPBC16C6.01C (lysine methyltransferase): SPBC16C6.01cdelta (deletion, cell growth assay) PMID:34984977
- SPOM_SPBC16H5.08C: SPBC16H5.08cdelta (deletion, cell growth assay) PMID:37787768
- SPOM_SPBC1778.09: SPBC1778.09delta (deletion, cell growth assay) PMID:37787768
- SPOM_SPBC17A3.06: SPBC17A3.06delta (deletion, cell growth assay) PMID:37787768
- SPOM_SPBC1861.05: SPBC1861.05delta (deletion, cell growth assay) PMID:37787768
- SPOM_SPBC18E5.14C: SPBC18E5.14cdelta (deletion, cell growth assay) PMID:37787768
- SPOM_SPBC20F10.02C: SPBC20F10.02cdelta (deletion, cell growth assay) PMID:37787768
- SPOM_SPBC21.03C: SPBC21.03cdelta (deletion, cell growth assay) PMID:34984977
- SPOM_SPBC23G7.10C: SPBC23G7.10cdelta (deletion, cell growth assay) PMID:37787768
- SPOM_SPBC36.11: SPBC36.11delta (deletion, cell growth assay) PMID:37787768
- SPOM_SPBC660.17C: SPBC660.17cdelta (deletion, cell growth assay) PMID:37787768
- SPOM_SPBP23A10.17: SPBP23A10.17delta (deletion, cell growth assay) PMID:37787768
- SPOM_SPBP8B7.31: SPBP8B7.31delta (deletion, cell growth assay) PMID:37787768
- SPOM_SPBPB7E8.01: SPBPB7E8.01delta (deletion, cell growth assay) PMID:37787768
- SPOM_SPCC1322.09: SPCC1322.09delta (deletion, cell growth assay) PMID:37787768
- SPOM_SPCC18.17C: hsm3delta (deletion, cell growth assay) PMID:37787768
- SPOM_SPCC297.05: SPCC297.05delta (deletion, cell growth assay) PMID:37787768
- SPOM_SPCC297.06C: SPCC297.06cdelta (deletion, cell growth assay) PMID:37787768
- SPOM_SPCC4F11.03C: SPCC4F11.03cdelta (deletion, cell growth assay) PMID:37787768
- SPOM_SPCC594.04C: SPCC594.04cdelta (deletion, cell growth assay) PMID:37787768
- SPOM_SPCC63.06: wdr89delta (deletion, cell growth assay) PMID:34984977
- SPOM_SPCC825.01 (ATP-binding cassette protein): SPCC825.01delta (deletion, cell growth assay) PMID:37787768
- SPOM_SPNCRNA.627: SPNCRNA.144delta606-995 (partial_nucleotide_deletion, cell viability assay) PMID:34984977
- srb11: srb11delta (deletion, cell growth assay) PMID:37787768
- sre2: sre2delta (deletion, cell growth assay) PMID:37787768
- sro7: sro7delta (deletion, cell growth assay) PMID:37787768
- srp40: srp40delta (deletion, cell growth assay) PMID:37787768
- ssb3: ssb3delta (deletion, cell growth assay) PMID:37787768
- ssr4: ssr4delta (deletion, cell growth assay) PMID:37787768
- ssu72: ssu72delta (deletion, cell growth assay) PMID:37787768
- ste24: ste24delta (deletion, cell growth assay) PMID:37787768
- sti1: sti1delta (deletion, cell growth assay) PMID:37787768
- sua1: sua1delta (deletion, cell growth assay) PMID:37787768
- sur2: sur2delta (deletion, cell growth assay) PMID:37787768
- svp26: svp26delta (deletion, cell growth assay) PMID:37787768
- syt22: syt22delta (deletion, cell growth assay) PMID:37787768
- tah18: tah18delta (deletion, cell growth assay) PMID:37787768
- tam6: dmo2delta (deletion, cell growth assay) PMID:37787768
- tdh1: tdh1delta (deletion, cell growth assay) PMID:37787768
- tea1: tea1delta (deletion, cell growth assay) PMID:37787768
- tea2: tea2delta (deletion, cell growth assay) PMID:37787768
- thf1: thf1delta (deletion, cell growth assay) PMID:37787768
- thi1: thi1delta (deletion, cell growth assay) PMID:37787768
- thi201: thi201delta (deletion, cell growth assay) PMID:37787768
- tho5: tho5delta (deletion, cell growth assay) PMID:37787768
- tit1: tit1delta (deletion, cell growth assay) PMID:37787768
- tlc4: tlc4delta (deletion, cell growth assay) PMID:34984977
- tma23: tma23delta (deletion, cell growth assay) PMID:37787768
- toe1: toe1delta (deletion, cell growth assay) PMID:37787768
- toe2: toe2delta (deletion, cell growth assay) PMID:37787768
- tor1: tor1delta (deletion, cell growth assay) PMID:34984977; tor1delta (deletion, cell growth assay) PMID:37787768
- trm140: trm140delta (deletion, cell growth assay) PMID:37787768
- trm5 (tRNA (guanine) methyltransferase Trm5): trm5delta (deletion, cell growth assay) PMID:37787768
- trm734 (protein Trm734): trm734delta (deletion, cell growth assay) PMID:37787768
- trm9: trm9delta (deletion, cell growth assay) PMID:37787768
- trx2: trx2delta (deletion, cell growth assay) PMID:37787768
- uap1: uap1delta (deletion, cell growth assay) PMID:37787768
- uba42: uba42delta (deletion, cell growth assay) PMID:37787768
- ubc16: pex4delta (deletion, cell growth assay) PMID:37787768
- ubi1: ubi1delta (deletion, cell growth assay) PMID:37787768
- ubp14: ubp14delta (deletion, cell growth assay) PMID:37787768
- ubr1: ubr1delta (deletion, cell growth assay) PMID:37787768
- uge1: uge1delta (deletion, cell growth assay) PMID:37787768
- ups2: ups2delta (deletion, cell growth assay) PMID:37787768
- ura1: ura1delta (deletion, cell growth assay) PMID:37787768
- ura2: ura2delta (deletion, cell growth assay) PMID:37787768
- ura5: ura5delta (deletion, cell growth assay) PMID:37787768
- uri1: uri1delta (deletion, cell growth assay) PMID:37787768
- vac7: vac7delta (deletion, cell growth assay) PMID:37787768
- vas2: vas2delta (deletion, cell growth assay) PMID:37787768
- vps24: vps24delta (deletion, cell growth assay) PMID:37787768
- vps25: vps25delta (deletion, cell growth assay) PMID:37787768
- vps35: vps35delta (deletion, cell growth assay) PMID:37787768
- vps4: vps4delta (deletion, cell growth assay) PMID:37787768
- vps41: vps41delta (deletion, cell growth assay) PMID:37787768
- vps45: vps45delta (deletion, cell growth assay) PMID:37787768
- vps66: vps66delta (deletion, cell growth assay) PMID:37787768
- vps901: vps901delta (deletion, cell growth assay) PMID:37787768
- vtc4: vtc4delta (deletion, cell growth assay) PMID:37787768
- wbp4: wbp4delta (deletion, cell growth assay) PMID:37787768
- wdr7: wdr7delta (deletion, cell growth assay) PMID:34984977
- wis1: wis1delta (deletion, cell growth assay) PMID:34984977; wis1delta (deletion, cell growth assay) PMID:37787768
- wsp1: wsp1delta (deletion, cell growth assay) PMID:37787768
- yar1: yar1delta (deletion, cell growth assay) PMID:37787768
- yip3: yip3delta (deletion, cell growth assay) PMID:37787768
- yox1: yox1delta (deletion, cell growth assay) PMID:37787768
- ypa1: ypa1delta (deletion, cell growth assay) PMID:37787768
- yta12: yta12delta (deletion, cell growth assay) PMID:37787768
- zip2: zip2delta (deletion, cell growth assay) PMID:37787768
- zng1: zng1delta (deletion, cell growth assay) PMID:34984977; zng1delta (deletion, cell growth assay) PMID:37787768
- zrg17: zrg17delta (deletion, cell growth assay) PMID:37787768
- zrt1: zrt1delta (deletion, cell growth assay) PMID:37787768

Phenotype: sensitive to ethylenediaminetetraacetic acid
A phenotype observed in the vegetative growth phase of the life cycle in which cells show increased sensitivity to ethylenediaminetetraacetic acid (EDTA). Cells stop growing (and may die) at a concentration of ethylenediaminetetraacetic acid (EDTA) that allows wild type cells to grow.
Identifier: FYPO:0007928
Synonyms: sensitive to EDTA
Parent terms: is a increased sensitivity to chemical during vegetative growth
